microRNA set: Diabetic cardiomyopathy (part 1 of 2)
Species: Homo sapiens
Database: miEAA, KEGG mature

microRNAs (1717):
hsa-let-7a-2-3p, hsa-let-7a-3p, hsa-let-7a-5p, hsa-let-7b-3p, hsa-let-7b-5p, hsa-let-7c-3p, hsa-let-7c-5p, hsa-let-7d-5p, hsa-let-7e-5p, hsa-let-7f-1-3p, hsa-let-7f-2-3p, hsa-let-7f-5p, hsa-let-7g-3p, hsa-let-7g-5p, hsa-let-7i-5p, hsa-miR-1-3p, hsa-miR-100-3p, hsa-miR-100-5p, hsa-miR-101-3p, hsa-miR-101-5p, hsa-miR-103a-3p, hsa-miR-105-5p, hsa-miR-106a-3p, hsa-miR-106a-5p, hsa-miR-106b-3p,
hsa-miR-106b-5p, hsa-miR-107, hsa-miR-10a-3p, hsa-miR-10a-5p, hsa-miR-10b-5p, hsa-miR-1178-3p, hsa-miR-1178-5p, hsa-miR-1180-3p, hsa-miR-1180-5p, hsa-miR-1183, hsa-miR-1184, hsa-miR-1185-1-3p, hsa-miR-1185-2-3p, hsa-miR-1185-5p, hsa-miR-1193, hsa-miR-1199-5p, hsa-miR-1200, hsa-miR-1202, hsa-miR-1207-3p, hsa-miR-1207-5p, hsa-miR-1208, hsa-miR-122-5p, hsa-miR-1224-3p, hsa-miR-1224-5p, hsa-miR-1225-3p,
hsa-miR-1225-5p, hsa-miR-1226-3p, hsa-miR-1227-3p, hsa-miR-1228-3p, hsa-miR-1229-3p, hsa-miR-1229-5p, hsa-miR-1231, hsa-miR-1233-3p, hsa-miR-1233-5p, hsa-miR-1234-3p, hsa-miR-1236-3p, hsa-miR-1236-5p, hsa-miR-1237-3p, hsa-miR-1238-3p, hsa-miR-124-3p, hsa-miR-1244, hsa-miR-1245b-3p, hsa-miR-1245b-5p, hsa-miR-1246, hsa-miR-1247-3p, hsa-miR-1248, hsa-miR-1249-5p, hsa-miR-1250-3p, hsa-miR-1251-3p, hsa-miR-1252-3p,
hsa-miR-1253, hsa-miR-1255b-2-3p, hsa-miR-1257, hsa-miR-125a-3p, hsa-miR-125a-5p, hsa-miR-125b-2-3p, hsa-miR-125b-5p, hsa-miR-126-3p, hsa-miR-126-5p, hsa-miR-1260b, hsa-miR-1261, hsa-miR-1262, hsa-miR-1264, hsa-miR-1266-3p, hsa-miR-1267, hsa-miR-1268a, hsa-miR-1268b, hsa-miR-127-5p, hsa-miR-1270, hsa-miR-1272, hsa-miR-1273h-3p, hsa-miR-1273h-5p, hsa-miR-1275, hsa-miR-1276, hsa-miR-1277-5p,
hsa-miR-1279, hsa-miR-128-3p, hsa-miR-1281, hsa-miR-1282, hsa-miR-1283, hsa-miR-1285-3p, hsa-miR-1286, hsa-miR-1287-5p, hsa-miR-1288-5p, hsa-miR-1289, hsa-miR-129-1-3p, hsa-miR-129-2-3p, hsa-miR-129-5p, hsa-miR-1290, hsa-miR-1291, hsa-miR-1292-3p, hsa-miR-1295a, hsa-miR-1295b-3p, hsa-miR-1295b-5p, hsa-miR-1296-5p, hsa-miR-1297, hsa-miR-1301-3p, hsa-miR-1301-5p, hsa-miR-1302, hsa-miR-1303,
hsa-miR-1304-3p, hsa-miR-1305, hsa-miR-1306-5p, hsa-miR-130a-3p, hsa-miR-130a-5p, hsa-miR-130b-3p, hsa-miR-130b-5p, hsa-miR-132-3p, hsa-miR-1321, hsa-miR-1324, hsa-miR-133a-3p, hsa-miR-133a-5p, hsa-miR-133b, hsa-miR-134-3p, hsa-miR-134-5p, hsa-miR-1343-3p, hsa-miR-1343-5p, hsa-miR-135a-5p, hsa-miR-135b-5p, hsa-miR-136-5p, hsa-miR-137-3p, hsa-miR-138-2-3p, hsa-miR-138-5p, hsa-miR-139-3p, hsa-miR-139-5p,
hsa-miR-140-3p, hsa-miR-140-5p, hsa-miR-141-3p, hsa-miR-141-5p, hsa-miR-142-3p, hsa-miR-142-5p, hsa-miR-143-3p, hsa-miR-143-5p, hsa-miR-144-3p, hsa-miR-145-3p, hsa-miR-145-5p, hsa-miR-1468-3p, hsa-miR-146a-5p, hsa-miR-146b-3p, hsa-miR-146b-5p, hsa-miR-147a, hsa-miR-147b-3p, hsa-miR-148a-3p, hsa-miR-148a-5p, hsa-miR-148b-3p, hsa-miR-148b-5p, hsa-miR-149-3p, hsa-miR-149-5p, hsa-miR-150-5p, hsa-miR-151a-5p,
hsa-miR-151b, hsa-miR-152-3p, hsa-miR-153-3p, hsa-miR-153-5p, hsa-miR-1537-5p, hsa-miR-1538, hsa-miR-154-5p, hsa-miR-155-3p, hsa-miR-155-5p, hsa-miR-1587, hsa-miR-15a-3p, hsa-miR-15a-5p, hsa-miR-15b-5p, hsa-miR-16-1-3p, hsa-miR-16-2-3p, hsa-miR-16-5p, hsa-miR-17-3p, hsa-miR-17-5p, hsa-miR-181a-2-3p, hsa-miR-181a-5p, hsa-miR-181b-2-3p, hsa-miR-181b-3p, hsa-miR-181b-5p, hsa-miR-181c-3p, hsa-miR-181c-5p,
hsa-miR-181d-5p, hsa-miR-182-5p, hsa-miR-1825, hsa-miR-1827, hsa-miR-183-3p, hsa-miR-183-5p, hsa-miR-184, hsa-miR-185-3p, hsa-miR-185-5p, hsa-miR-186-3p, hsa-miR-186-5p, hsa-miR-187-3p, hsa-miR-188-3p, hsa-miR-188-5p, hsa-miR-18a-3p, hsa-miR-18a-5p, hsa-miR-18b-3p, hsa-miR-18b-5p, hsa-miR-1908-5p, hsa-miR-1909-3p, hsa-miR-190a-3p, hsa-miR-190b-5p, hsa-miR-191-5p, hsa-miR-1910-3p, hsa-miR-1910-5p,
hsa-miR-1911-3p, hsa-miR-1912-3p, hsa-miR-1913, hsa-miR-1914-3p, hsa-miR-1914-5p, hsa-miR-192-3p, hsa-miR-192-5p, hsa-miR-193a-3p, hsa-miR-193a-5p, hsa-miR-193b-3p, hsa-miR-193b-5p, hsa-miR-194-3p, hsa-miR-194-5p, hsa-miR-195-3p, hsa-miR-195-5p, hsa-miR-196a-3p, hsa-miR-196a-5p, hsa-miR-196b-5p, hsa-miR-197-3p, hsa-miR-197-5p, hsa-miR-1972, hsa-miR-1976, hsa-miR-199a-3p, hsa-miR-199a-5p, hsa-miR-199b-3p,
hsa-miR-199b-5p, hsa-miR-19a-3p, hsa-miR-19b-3p, hsa-miR-200a-3p, hsa-miR-200a-5p, hsa-miR-200b-3p, hsa-miR-200c-3p, hsa-miR-200c-5p, hsa-miR-202-3p, hsa-miR-202-5p, hsa-miR-203a-3p, hsa-miR-203a-5p, hsa-miR-203b-5p, hsa-miR-204-3p, hsa-miR-204-5p, hsa-miR-205-3p, hsa-miR-205-5p, hsa-miR-2053, hsa-miR-2054, hsa-miR-206, hsa-miR-208a-3p, hsa-miR-208b-3p, hsa-miR-20a-3p, hsa-miR-20a-5p, hsa-miR-20b-3p,
hsa-miR-20b-5p, hsa-miR-21-3p, hsa-miR-21-5p, hsa-miR-210-3p, hsa-miR-211-5p, hsa-miR-2110, hsa-miR-2113, hsa-miR-2114-5p, hsa-miR-2115-3p, hsa-miR-2116-3p, hsa-miR-2117, hsa-miR-212-3p, hsa-miR-214-3p, hsa-miR-214-5p, hsa-miR-215-3p, hsa-miR-215-5p, hsa-miR-216a-3p, hsa-miR-216a-5p, hsa-miR-216b-3p, hsa-miR-216b-5p, hsa-miR-217-5p, hsa-miR-218-1-3p, hsa-miR-218-5p, hsa-miR-219a-5p, hsa-miR-219b-3p,
hsa-miR-22-3p, hsa-miR-221-3p, hsa-miR-221-5p, hsa-miR-222-3p, hsa-miR-222-5p, hsa-miR-223-3p, hsa-miR-223-5p, hsa-miR-224-5p, hsa-miR-2276-3p, hsa-miR-2276-5p, hsa-miR-2277-3p, hsa-miR-2278, hsa-miR-2355-3p, hsa-miR-2355-5p, hsa-miR-2392, hsa-miR-23a-3p, hsa-miR-23a-5p, hsa-miR-23b-3p, hsa-miR-23b-5p, hsa-miR-23c, hsa-miR-24-3p, hsa-miR-2467-3p, hsa-miR-25-3p, hsa-miR-25-5p, hsa-miR-2682-3p,
hsa-miR-2682-5p, hsa-miR-26a-1-3p, hsa-miR-26a-2-3p, hsa-miR-26a-5p, hsa-miR-26b-3p, hsa-miR-26b-5p, hsa-miR-27a-3p, hsa-miR-27a-5p, hsa-miR-27b-3p, hsa-miR-27b-5p, hsa-miR-28-3p, hsa-miR-2861, hsa-miR-2909, hsa-miR-296-3p, hsa-miR-296-5p, hsa-miR-297, hsa-miR-298, hsa-miR-29a-3p, hsa-miR-29a-5p, hsa-miR-29b-1-5p, hsa-miR-29b-2-5p, hsa-miR-29b-3p, hsa-miR-29c-3p, hsa-miR-300, hsa-miR-301a-3p,
hsa-miR-301a-5p, hsa-miR-301b-3p, hsa-miR-302a-3p, hsa-miR-302a-5p, hsa-miR-302b-3p, hsa-miR-302b-5p, hsa-miR-302c-3p, hsa-miR-302c-5p, hsa-miR-302d-3p, hsa-miR-302d-5p, hsa-miR-302e, hsa-miR-302f, hsa-miR-3064-3p, hsa-miR-3064-5p, hsa-miR-3065-3p, hsa-miR-3065-5p, hsa-miR-3074-5p, hsa-miR-30a-5p, hsa-miR-30b-3p, hsa-miR-30b-5p, hsa-miR-30c-1-3p, hsa-miR-30c-2-3p, hsa-miR-30c-5p, hsa-miR-30d-5p, hsa-miR-30e-5p,
hsa-miR-31-3p, hsa-miR-31-5p, hsa-miR-3116, hsa-miR-3117-5p, hsa-miR-3118, hsa-miR-3120-3p, hsa-miR-3120-5p, hsa-miR-3121-3p, hsa-miR-3121-5p, hsa-miR-3122, hsa-miR-3123, hsa-miR-3124-3p, hsa-miR-3125, hsa-miR-3126-5p, hsa-miR-3127-3p, hsa-miR-3128, hsa-miR-3129-5p, hsa-miR-3130-3p, hsa-miR-3130-5p, hsa-miR-3132, hsa-miR-3133, hsa-miR-3134, hsa-miR-3135b, hsa-miR-3137, hsa-miR-3138,
hsa-miR-3140-5p, hsa-miR-3142, hsa-miR-3143, hsa-miR-3144-3p, hsa-miR-3145-5p, hsa-miR-3146, hsa-miR-3148, hsa-miR-3149, hsa-miR-3150a-3p, hsa-miR-3150b-3p, hsa-miR-3152-3p, hsa-miR-3152-5p, hsa-miR-3153, hsa-miR-3154, hsa-miR-3155a, hsa-miR-3155b, hsa-miR-3156-3p, hsa-miR-3156-5p, hsa-miR-3157-3p, hsa-miR-3157-5p, hsa-miR-3159, hsa-miR-3160-3p, hsa-miR-3160-5p, hsa-miR-3161, hsa-miR-3162-3p,
hsa-miR-3162-5p, hsa-miR-3163, hsa-miR-3164, hsa-miR-3167, hsa-miR-3168, hsa-miR-3170, hsa-miR-3171, hsa-miR-3173-3p, hsa-miR-3173-5p, hsa-miR-3174, hsa-miR-3175, hsa-miR-3176, hsa-miR-3177-5p, hsa-miR-3179, hsa-miR-3180-5p, hsa-miR-3181, hsa-miR-3183, hsa-miR-3184-3p, hsa-miR-3184-5p, hsa-miR-3185, hsa-miR-3187-3p, hsa-miR-3187-5p, hsa-miR-3188, hsa-miR-3189-3p, hsa-miR-3190-5p,
hsa-miR-3191-5p, hsa-miR-3192-3p, hsa-miR-3192-5p, hsa-miR-3194-3p, hsa-miR-3197, hsa-miR-3198, hsa-miR-32-3p, hsa-miR-32-5p, hsa-miR-3200-3p, hsa-miR-3200-5p, hsa-miR-3201, hsa-miR-3202, hsa-miR-320a-3p, hsa-miR-320b, hsa-miR-320c, hsa-miR-320e, hsa-miR-323a-3p, hsa-miR-324-3p, hsa-miR-324-5p, hsa-miR-326, hsa-miR-328-3p, hsa-miR-329-3p, hsa-miR-330-3p, hsa-miR-330-5p, hsa-miR-331-3p,
hsa-miR-335-3p, hsa-miR-335-5p, hsa-miR-338-3p, hsa-miR-338-5p, hsa-miR-339-3p, hsa-miR-339-5p, hsa-miR-33a-3p, hsa-miR-33a-5p, hsa-miR-33b-5p, hsa-miR-340-3p, hsa-miR-340-5p, hsa-miR-342-5p, hsa-miR-345-3p, hsa-miR-346, hsa-miR-34a-3p, hsa-miR-34a-5p, hsa-miR-34b-3p, hsa-miR-34b-5p, hsa-miR-34c-5p, hsa-miR-3529-3p, hsa-miR-3529-5p, hsa-miR-3605-5p, hsa-miR-3606-3p, hsa-miR-3606-5p, hsa-miR-3609,
hsa-miR-361-5p, hsa-miR-3611, hsa-miR-3612, hsa-miR-3613-3p, hsa-miR-3614-5p, hsa-miR-3617-5p, hsa-miR-3619-3p, hsa-miR-362-3p, hsa-miR-3620-3p, hsa-miR-3620-5p, hsa-miR-3622a-3p, hsa-miR-3622b-3p, hsa-miR-3622b-5p, hsa-miR-363-3p, hsa-miR-363-5p, hsa-miR-3646, hsa-miR-3650, hsa-miR-3652, hsa-miR-3654, hsa-miR-3655, hsa-miR-3657, hsa-miR-3658, hsa-miR-365a-3p, hsa-miR-365a-5p, hsa-miR-365b-3p,
hsa-miR-365b-5p, hsa-miR-3660, hsa-miR-3661, hsa-miR-3662, hsa-miR-3663-5p, hsa-miR-3664-5p, hsa-miR-3665, hsa-miR-3666, hsa-miR-3667-3p, hsa-miR-3667-5p, hsa-miR-367-3p, hsa-miR-367-5p, hsa-miR-3671, hsa-miR-3672, hsa-miR-3674, hsa-miR-3675-3p, hsa-miR-3677-5p, hsa-miR-3678-3p, hsa-miR-3678-5p, hsa-miR-3679-3p, hsa-miR-3679-5p, hsa-miR-3680-3p, hsa-miR-3680-5p, hsa-miR-3681-3p, hsa-miR-3681-5p,
hsa-miR-3682-5p, hsa-miR-3686, hsa-miR-3688-3p, hsa-miR-3688-5p, hsa-miR-3689a-3p, hsa-miR-3689b-3p, hsa-miR-3689c, hsa-miR-3689d, hsa-miR-369-3p, hsa-miR-3690, hsa-miR-3691-5p, hsa-miR-3692-3p, hsa-miR-370-3p, hsa-miR-370-5p, hsa-miR-3714, hsa-miR-371a-3p, hsa-miR-371a-5p, hsa-miR-371b-3p, hsa-miR-371b-5p, hsa-miR-372-3p, hsa-miR-372-5p, hsa-miR-373-3p, hsa-miR-373-5p, hsa-miR-374a-3p, hsa-miR-374a-5p,
hsa-miR-374b-3p, hsa-miR-374b-5p, hsa-miR-374c-5p, hsa-miR-375-3p, hsa-miR-376a-3p, hsa-miR-376a-5p, hsa-miR-376b-3p, hsa-miR-376c-3p, hsa-miR-377-3p, hsa-miR-377-5p, hsa-miR-378a-3p, hsa-miR-378a-5p, hsa-miR-378b, hsa-miR-378c, hsa-miR-378d, hsa-miR-378e, hsa-miR-378f, hsa-miR-378g, hsa-miR-378h, hsa-miR-378i, hsa-miR-379-5p, hsa-miR-381-3p, hsa-miR-382-3p, hsa-miR-382-5p, hsa-miR-383-3p,
hsa-miR-383-5p, hsa-miR-384, hsa-miR-3907, hsa-miR-3909, hsa-miR-3911, hsa-miR-3912-5p, hsa-miR-3913-3p, hsa-miR-3913-5p, hsa-miR-3914, hsa-miR-3915, hsa-miR-3916, hsa-miR-3918, hsa-miR-3919, hsa-miR-3921, hsa-miR-3922-3p, hsa-miR-3922-5p, hsa-miR-3924, hsa-miR-3925-5p, hsa-miR-3926, hsa-miR-3927-3p, hsa-miR-3928-3p, hsa-miR-3929, hsa-miR-3934-5p, hsa-miR-3936, hsa-miR-3937,
hsa-miR-3938, hsa-miR-3941, hsa-miR-3942-3p, hsa-miR-3960, hsa-miR-3972, hsa-miR-3974, hsa-miR-3976, hsa-miR-3978, hsa-miR-409-3p, hsa-miR-409-5p, hsa-miR-410-3p, hsa-miR-411-5p, hsa-miR-412-3p, hsa-miR-421, hsa-miR-422a, hsa-miR-423-3p, hsa-miR-423-5p, hsa-miR-424-5p, hsa-miR-425-3p, hsa-miR-425-5p, hsa-miR-4251, hsa-miR-4252, hsa-miR-4257, hsa-miR-4260, hsa-miR-4262,
hsa-miR-4266, hsa-miR-4267, hsa-miR-4268, hsa-miR-4269, hsa-miR-4270, hsa-miR-4271, hsa-miR-4272, hsa-miR-4273, hsa-miR-4276, hsa-miR-4277, hsa-miR-4278, hsa-miR-4279, hsa-miR-4280, hsa-miR-4282, hsa-miR-4283, hsa-miR-4284, hsa-miR-4287, hsa-miR-4288, hsa-miR-4289, hsa-miR-429, hsa-miR-4290, hsa-miR-4292, hsa-miR-4293, hsa-miR-4294, hsa-miR-4295,
hsa-miR-4298, hsa-miR-4300, hsa-miR-4301, hsa-miR-4303, hsa-miR-4306, hsa-miR-4308, hsa-miR-4309, hsa-miR-431-5p, hsa-miR-4310, hsa-miR-4311, hsa-miR-4312, hsa-miR-4313, hsa-miR-4314, hsa-miR-4316, hsa-miR-4317, hsa-miR-4318, hsa-miR-432-5p, hsa-miR-4323, hsa-miR-4324, hsa-miR-4325, hsa-miR-4326, hsa-miR-4328, hsa-miR-4329, hsa-miR-433-3p, hsa-miR-433-5p,
hsa-miR-4330, hsa-miR-4418, hsa-miR-4420, hsa-miR-4421, hsa-miR-4423-3p, hsa-miR-4423-5p, hsa-miR-4424, hsa-miR-4426, hsa-miR-4428, hsa-miR-4430, hsa-miR-4432, hsa-miR-4433a-3p, hsa-miR-4433a-5p, hsa-miR-4433b-3p, hsa-miR-4434, hsa-miR-4435, hsa-miR-4436a, hsa-miR-4436b-5p, hsa-miR-4438, hsa-miR-4441, hsa-miR-4446-3p, hsa-miR-4446-5p, hsa-miR-4447, hsa-miR-4448, hsa-miR-4451,
hsa-miR-4452, hsa-miR-4454, hsa-miR-4455, hsa-miR-4456, hsa-miR-4457, hsa-miR-4458, hsa-miR-4460, hsa-miR-4463, hsa-miR-4465, hsa-miR-4467, hsa-miR-4468, hsa-miR-4469, hsa-miR-4472, hsa-miR-4473, hsa-miR-4474-3p, hsa-miR-4475, hsa-miR-4476, hsa-miR-4477a, hsa-miR-4477b, hsa-miR-4478, hsa-miR-448, hsa-miR-4480, hsa-miR-4482-3p, hsa-miR-4482-5p, hsa-miR-4484,
hsa-miR-4485-5p, hsa-miR-4486, hsa-miR-4487, hsa-miR-4492, hsa-miR-4493, hsa-miR-4494, hsa-miR-4495, hsa-miR-4498, hsa-miR-449a, hsa-miR-449b-5p, hsa-miR-449c-3p, hsa-miR-449c-5p, hsa-miR-4500, hsa-miR-4502, hsa-miR-4503, hsa-miR-4505, hsa-miR-450a-1-3p, hsa-miR-450a-2-3p, hsa-miR-450b-5p, hsa-miR-4510, hsa-miR-4511, hsa-miR-4512, hsa-miR-4514, hsa-miR-4516, hsa-miR-4517,
hsa-miR-451a, hsa-miR-451b, hsa-miR-452-3p, hsa-miR-452-5p, hsa-miR-4524a-3p, hsa-miR-4524a-5p, hsa-miR-4524b-3p, hsa-miR-4524b-5p, hsa-miR-4525, hsa-miR-4526, hsa-miR-4528, hsa-miR-4529-5p, hsa-miR-4530, hsa-miR-4531, hsa-miR-4533, hsa-miR-4534, hsa-miR-4536-5p, hsa-miR-4537, hsa-miR-454-3p, hsa-miR-455-3p, hsa-miR-455-5p, hsa-miR-4635, hsa-miR-4638-3p, hsa-miR-4638-5p, hsa-miR-4639-3p,
hsa-miR-4640-3p, hsa-miR-4640-5p, hsa-miR-4641, hsa-miR-4642, hsa-miR-4643, hsa-miR-4644, hsa-miR-4645-5p, hsa-miR-4646-5p, hsa-miR-4647, hsa-miR-4648, hsa-miR-4649-3p, hsa-miR-4650-3p, hsa-miR-4651, hsa-miR-4653-3p, hsa-miR-4653-5p, hsa-miR-4654, hsa-miR-4656, hsa-miR-4659a-3p, hsa-miR-4659a-5p, hsa-miR-4659b-3p, hsa-miR-4659b-5p, hsa-miR-466, hsa-miR-4660, hsa-miR-4661-3p, hsa-miR-4662b,
hsa-miR-4664-5p, hsa-miR-4665-5p, hsa-miR-4666a-3p, hsa-miR-4667-5p, hsa-miR-4668-3p, hsa-miR-4668-5p, hsa-miR-4669, hsa-miR-4670-3p, hsa-miR-4671-3p, hsa-miR-4671-5p, hsa-miR-4672, hsa-miR-4673, hsa-miR-4675, hsa-miR-4676-3p, hsa-miR-4676-5p, hsa-miR-4677-5p, hsa-miR-4678, hsa-miR-4680-5p, hsa-miR-4682, hsa-miR-4683, hsa-miR-4684-5p, hsa-miR-4685-3p, hsa-miR-4685-5p, hsa-miR-4687-5p, hsa-miR-4688,
hsa-miR-4689, hsa-miR-4690-3p, hsa-miR-4690-5p, hsa-miR-4691-3p, hsa-miR-4691-5p, hsa-miR-4692, hsa-miR-4693-3p, hsa-miR-4695-3p, hsa-miR-4695-5p, hsa-miR-4696, hsa-miR-4698, hsa-miR-4699-3p, hsa-miR-4699-5p, hsa-miR-4700-5p, hsa-miR-4701-3p, hsa-miR-4701-5p, hsa-miR-4704-5p, hsa-miR-4705, hsa-miR-4707-5p, hsa-miR-4708-5p, hsa-miR-4709-3p, hsa-miR-4710, hsa-miR-4711-5p, hsa-miR-4712-3p, hsa-miR-4715-3p
